# congenital disorder of glycosylation Iu

Organism: Homo sapiens
Source: Alliance of Genome Resources disease annotations
Evidence codes: IAGP association of genotype and phenotype

A congenital disorder of glycosylation I that is characterized by respiratory distress and severe hypotonia at birth, severe global developmental delay, early-onset intractable seizures, myopathic fascies with craniofacial dysmorphism (trigonocephaly/progressive microcephaly, low anterior hairline, arched eyebrows, hypotelorism, strabismus, small nose, prominent philtrum, thin upper lip, high-arched palate, micrognathia, malocclusion), severe, congenital flexion joint contractures and elevated serum creatine kinase levels and has material basis in homozygous or compound heterozygous mutation in the DPM2 gene on chromosome 9q34.

Associated genes (1):
- DPM2 (dolichyl-phosphate mannosyltransferase subunit 2, regulatory): implicated, IAGP

Identifier: DOID:0080571
Synonyms: CDG1U; CDG IU; CDGIU; congenital disorder of glycosylation 1u; congenital disorder of glycosylation type 1U; congenital disorder of glycosylation, type Iu
Parent terms: is a congenital disorder of glycosylation type I; is a autosomal recessive disease
